Kinase: MAP4K2 (mitogen-activated protein kinase kinase kinase kinase 2)
Species: Homo sapiens
Database: KEA3, mentha library
Content: binding partners from mentha

Interacting proteins (17):
- NACAD (NAC alpha domain containing)
- HSP90AB1 (heat shock protein 90 alpha family class B member 1)
- SERPINA4 (serpin family A member 4)
- PRDX4 (peroxiredoxin 4)
- MAP3K1 (mitogen-activated protein kinase kinase kinase 1)
- XRCC6 (X-ray repair cross complementing 6)
- POT1 (protection of telomeres 1)
- JUN (Jun proto-oncogene, AP-1 transcription factor subunit)
- SNRNP35 (small nuclear ribonucleoprotein U11/U12 subunit 35)
- DEFB1 (defensin beta 1)
- RAB8A (RAB8A, member RAS oncogene family)
- PKM (pyruvate kinase M1/2)
- HNRNPA2B1 (heterogeneous nuclear ribonucleoprotein A2/B1)
- HSP90AA1 (heat shock protein 90 alpha family class A member 1)
- TRAF2 (TNF receptor associated factor 2)
- MAP2K4 (mitogen-activated protein kinase kinase 4)
- MAP3K11 (mitogen-activated protein kinase kinase kinase 11)
